Organism: Mus musculus
Source: Gene Ontology annotations
Aspect: biological process
Evidence codes: IEA electronic annotation; IGI genetic interaction

Genes annotated directly (3):
- Ppl (periplakin): acts upstream of or within, IGI with Evpl, Ivl (has input Lgals6) PMID:27427436 | involved in, IEA
- Ivl (involucrin): acts upstream of or within, IGI with Evpl, Ppl (has input Lgals6) PMID:27427436
- Evpl (envoplakin): acts upstream of or within, IGI with Ppl, Ivl (has input Lgals6) PMID:27427436 | involved in, IEA

Further genes annotated to more specific terms (3):
Klk7, Nod2, Pgc

GO term: regulation of antibacterial peptide production
Any process that modulates the frequency, rate, or extent of antibacterial peptide production.
Identifier: GO:0002786
Parent terms: is a regulation of antimicrobial peptide production
Regulates: regulates antibacterial peptide production
Child terms with annotated genes: positive regulation of antibacterial peptide production (3); regulation of antibacterial peptide biosynthetic process (1)
